Organism: Homo sapiens
Source: Enrichr library Rummagene signatures
Set type: gene sets mined from supplementary tables of open-access papers
Resource: https://rummagene.com/

Labelled down (165):
ACP3, ADGRF1, AGR3, ALDH3B2, ANK3, ANKRD22, ANXA9, AP1M2, AQP3, ARHGAP8, ARHGDIB, ATP2C2, B3GNT3, BICDL2, BLNK, BSPRY, BUB1B-PAK6, CD24, CDC50B, CDH1, CDH3, CDS1, CEACAM1, CEACAM5, CEACAM6,
CEACAM7, CGN, CKMT1A, CKMT1B, CLDN4, CLDN7, CNKSR1, CNTNAP2, DAPP1, DENND2D, DMKN, DSC2, DSP, EHF, ELF3, ELF5, EPN3, EPPK1, ERBB3, ERP27, ESRP1, ESRP2, FA2H, FAM110C, FBP1,
FGD2, FGFBP1, FUT1, FXYD3, GALNT3, GCNT3, GJB6, GOLT1A, GPR87, GPX2, GRAMD2A, GRHL1, GRHL2, HOOK1, HS3ST1, HS6ST2, IL1RN, ILDR1, INAVA, INPP4B, IRF6, ITGB6, KLK10, KLK5, KLK6,
KLK8, KRT16, KRT19, KRT5, KRTCAP3, LAMA3, LAMB3, LAMC2, LCN2, LCP1, LIPG, LRATD1, LRATD2, MAL2, MAP7, MAPK13, MARVELD2, MARVELD3, MB, MBNL3, MISP, MPP7, MUC20, MYH14, MYO5B,
NECTIN4, NPNT, OR2A4, OR2A7, OVOL2, PAK6, PKP3, PLA2G10, POU2F3, PPL, PPP1R14C, PROM2, PRR15, PRR15L, PRSS8, PSG1, PSG3, PSG4, PSG6, PSG7, PSG8, PSG9, PTAFR, RAB25, RAPGEF5,
RASEF, RASGEF1B, S100A14, S100A8, S100A9, SACK1A, SCEL, SCNN1A, SERPINB5, SH3YL1, SLC6A14, SLPI, SORBS2, SPINK5, SPINT1, SPINT2, SPRR1A, SPRR1B, SPRR3, ST14, STEAP4, STX19, SYK, SYT7, TMC4,
TMC5, TMEM125, TMEM45B, TMPRSS11E, TMPRSS13, TMPRSS4, TOX3, TRIM29, TSPAN1, TTC22, TTC39A, TTC9, VTCN1, WDR72, WFDC2

Set: PMC9279158-41588 2022 1100 MOESM3 ESM.xlsx-Supplementary Table 8-Loboda EMT DOWN
Study: PMC9279158
